Increased Hemoglobin Content (MP:0005564)
Mus musculus, Enrichr library KOMP2 Mouse Phenotypes 2022

Set type: genes associated with a phenotype
Resource: https://www.mousephenotype.org/

Genes (75):
Cfb, Ydjc, Pde4dip, Smarcal1, Cops4, Dock6, Hsf2bp, Elmod2, Ankrd13a, Fpr3, Cyb561, Kctd11, Adcy3, Rabggta, Idh2, Cav1, Pik3cb, Snx5, Dll1, Clpp, Krt32, Krt17, Fahd2a, Gpnmb, Ahrr,
Phkg2, Lepr, Tmem72, Stau2, Jup, Nsf, Ucp1, Mybbp1a, Svep1, Rxfp2, Gtpbp10, Arhgef1, Ubl7, Fam163a, Ap4e1, Kcnh3, Pdgfrl, Ptpn2, Fbxl2, Vegfb, Ubac1, Ltbp1, Mysm1, Macrod2, Hjv,
Emp3, Rnf43, Nptn, Daam2, Tfr2, Chn1, Lmod3, Hmcn2, Rft1, Slc4a10, Il24, Gprc6a, Dhps, Bmp6, Bag1, Bbs5, Kat5, Atl2, Asb10, Tppp, Myh1, Nr0b1, Pkn1, Prom2, Stk16
